# snpc-4 (snRNA-activating protein complex subunit 4 homolog) (part 1 of 3)

Organism: Caenorhabditis elegans
Source: UniBind robust binding sites
Method: ChIP-seq peaks with a well-placed motif match, within 500 bases of a transcription start site

Genes with a site, most supported first (5869):
F25H2.15, rpr-1, ltd-1, K02C4.7, cmtr-1, Y53F4B.47, zen-4, M03D4.78, T26A8.6, fbxa-72, C16D9.11, ZC412.t1, ZC412.10, ZC412.12, npr-23, Y71G12B.23, ntl-2.1, T28D9.11, T28D9.13, pcrg-1, mrpr-1, cyp-13A2, F44E5.4, F44E5.5, Y57A10A.37,
Y57A10A.38, Y57A10A.39, lfor-2, mir-2214, B0361.13, C07A9.14, C24H11.t1, C24H11.13, cox-5A, unc-33, ZK185.9, Y9C9A.111, Y67A10A.14, 21ur-7591, 21ur-10179, 21ur-916, 21ur-14429, C08D8.3, C08D8.6, T28B11.4, T28B11.17, T28B11.18, snr-4, C52E4.8, C52E4.14,
cdk-7, F32B5.9, sls-2.9, M01E5.t1, M01E5.8, scpr-1, gpap-1, hmg-6, F47G4.9, spig-18, C17G10.14, C18A3.12, C18A3.14, ceh-38, malt-1, F44E5.14, npp-3, top-2, F08G2.10, F08G2.15, lfor-1, F45H7.11, F45H7.13, R07E5.16, F54D8.7,
pir-2, Y48A6B.3, fipr-17, epc-1, Y111B2A.34, set-16, drr-2, K11H12.8, K11H12.t1, Y55F3BR.9, Y55F3BR.17, pdtf-1, T26A8.4, lgg-2, eelo-2, B0348.10, F44E7.4, F44E7.17, vps-60, sec-61.G, C30E1.9, Y74C9A.6, tub-2, Y71G12A.5, rpl-41.2,
tent-5, K10C3.4, K10C3.9, K10C3.10, his-67, his-68, Y106G6E.7, F59C6.15, F59C6.19, mir-794, vps-25, Y18D10A.4, W08E3.5, Y87G2A.1, Y87G2A.18, mir-1824, iff-2, K07C10.2, K07C10.6, T06D8.11, T06D8.13, T06D8.17, rpn-9, T06D8.9, pigm-1,
B0491.6, F13D12.11, T19C3.11, C34C12.8, rpl-23, F11H8.t1, spk-1, rheb-1, F38A1.17, C33A12.3, smy-2, smy-1, ntl-11, K09C6.2, K09C6.12, pqn-51, K11D12.14, CD4.18, CD4.19, rpl-39, fau-1, C26F1.13, C26F1.14, C16D9.10, C16D9.13,
ZK994.7, hum-2, K06A4.t1, K06A4.13, F22E12.9, F22E12.10, F22E12.12, F43A11.8, F53C11.5, Y39B6A.43, Y43F8B.2, Y44A6D.1, F56F10.1, Y59E1B.t2, Y59E1B.5, mir-8196.1, F54G2.1, C09B7.8, kin-29, unc-115, mir-8196.2, T04C10.8, T04C10.9, Y95B8A.6, pde-6,
gsa-1, egl-30, larp-5, ain-2, imb-1, mfsd-13.1, hrpk-1, dap-1, C26C6.12, rsl-24D1, C16C2.7, C16C2.8, R13H8.5, W04G5.11, W04G5.16, C15C6.3, sco-1, cdc-14, sls-2.1, C56C10.14, C56C10.15, sup-39, mir-1831, 21ur-14704, C15F1.14,
T24B8.22, myrf-1, F59B10.7, cap-2, gmps-1, din-1, F07A11.10, F07A11.15, Y38F1A.11, F18A11.12, tbc-14, F08G2.12, F08G2.13, F08G2.8, F08G2.11, W01D2.3, W01D2.7, W01D2.9, Y22D7AL.10, rgs-5, arf-1, ndus-8, T20B12.12, F54F2.13, hlh-11,
C07A9.9, cnk-1, W05B2.8, Y48A6C.10, mak-2, hrpa-1, hlh-30, R08C7.11, R08C7.16, jmjd-1.2, F29B9.11, dnj-11, F38A5.2, H34C03.18, ruvb-2, F42C5.14, F42C5.16, C02F4.11, pin-2, F07C6.5, F07C6.7, lin-66, Y37A1B.331, Y37A1B.337, 21ur-7402,
21ur-8949, 21ur-8216, 21ur-6308, 21ur-10594, Y51H4A.939, zhit-1, Y97E10AR.1, W04D2.7, W04D2.14, ppcd-1, F25H9.7, slrp-1, vha-13, F36G9.13, fbxa-99, F11A5.14, E01B7.2, Y43F8C.3, M02F4.t1, M02F4.t2, M02F4.12, F32A6.t1, F32A6.12, F46H5.2, F17E5.2,
C04A11.t1, M163.13, M163.15, let-7, C05G5.8, ubc-3, cpz-1, scpl-3, linc-91, T28F4.7, lin-28, F36A2.7, pabp-2, vps-72, F47G4.13, kin-1, mir-8186.1, mir-8186.2, unc-85, C27A2.t1, C27A2.10, set-4, icd-1, C15F1.1, C15F1.12,
cul-4, T24B8.3, 21ur-14806, rsp-7, snu-13, M28.13, C09H10.5, B0491.t1, B0491.t2, B0491.11, metl-1, ngat-1, ZK20.8, daf-22, tag-281, lin-38, daf-5, lin-7, elof-1, Y54G11A.17, nurf-1, gei-4, H06I04.11, H06I04.12, H06I04.13,
acy-3, T24A11.7, T24A11.8, rpl-3, T23F11.7, T23F11.10, eef-1A.1, rfc-4, mir-5549, F56C9.10, Y55F3BR.15, Y55F3BR.18, Y55F3BR.19, Y38F2AL.8, Y38F2AL.10, Y38F2AL.12, trap-3, Y38F2AR.16, Y38F2AR.17, T08B6.64, 21ur-14312, 21ur-8870, C05B10.15, C05B10.19, C05B10.21,
his-61, his-62, R05G6.5, vdac-1, nol-10, cec-5, copb-2, F38E11.25, ZK593.13, ZK593.14, M04B2.11, M04B2.12, M04B2.13, rps-11, 21ur-3098, 21ur-11384, Y37A1B.330, Y37A1B.336, F02H6.t1, 21ur-2298, 21ur-3160, 21ur-5470, F02H6.72, nspg-9, dld-1,
LLC1.120, 21ur-10291, 21ur-14646, 21ur-5629, linc-60, Y105C5A.1268, Y105C5A.1272, 21ur-1867, 21ur-8767, 21ur-1441, 21ur-12855, 21ur-13200, 21ur-7757, srh-2, sti-1, srj-51, arrd-19, C18C4.17, C10F3.15, seip-1, R01B10.7, F09G2.2, F09G2.14, snap-1, F21C10.10,
T06E8.6, T08G5.11, T08G5.18, clec-57, F08H9.11, F08H9.13, unc-76, cyn-3, nhr-193, F57G8.t2, F57G8.t3, F57G8.13, efl-1, phf-14, Y17D7C.3, ipla-3, F56C3.t1, zfp-3, C18B2.4, W01H2.8, asb-2, F46G11.t1, F46G11.t2, F46G11.11, F46G11.14,
epg-7, F41D9.t3, F19C6.9, F19C6.11, syd-2, F59F5.9, his-24, M163.19, wshc-2, C27C12.1, C27C12.4, F46F2.12, C02C6.9, C02C6.12, C06G1.t1, fubl-3, W04C9.2, W04C9.6, F47G6.t1, F47G6.6, Y71F9AL.21, trap-1, rpl-24, rps-10, D1007.20,
21ur-11631, D1007.22, D2092.13, pqn-21, K02F2.11, F16A11.5, hsr-9, rps-19, eat-16, nhr-49, T22A3.12, T22A3.13, cdk-9, hxk-2, Y47H9A.2, Y47H9A.3, Y47H9A.4, Y47H9A.5, F56H6.2, F56H6.14, pfd-3, T06G6.13, T06G6.14, T06G6.15, F47G4.10,
W09G10.t1, W09G10.9, C27D6.14, T28D9.1, chst-1, C41C4.9, C41C4.11, C41C4.15, jun-1, T24H10.11, aars-1, rga-1, F44E5.6, F44E5.7, F44E5.8, F44E5.9, F44E5.10, F44E5.16, dna-2, patr-1, col-85, T21B4.t1, T21B4.18, T21B4.19, C01B9.6,
F01D5.8, F01D5.12, F01D5.14, hmg-1.1, Y48B6A.18, Y48B6A.21, dbd-9, Y53F4B.55, Y46E12BL.9, F30H5.4, zip-2, K02F3.15, apb-1, xbp-1, M88.10, pcf-11, madf-11, C05D2.14, C05D2.12, C05D2.13, C06E1.13, C06E1.15, umps-1, Y39A1A.28, tasp-1,
crh-1, eel-1, mir-58.1, Y67D8A.7, otpl-1, madf-9, W02C12.4, W03F8.4, swsn-6, perm-3, ZK616.62, 21ur-1860, 21ur-3329, 21ur-4713, vha-8, C17H12.2, yrn-1, F55G1.20, czw-1, F20D12.12, lin-49, idh-1, ethe-1, M7.15, mep-1,
F40F11.3, F40F11.6, par-5, M117.3, M117.11, M117.12, B0001.12, Y37A1B.332, 21ur-10649, 21ur-12198, 21ur-1506, 21ur-15701, 21ur-9115, rom-4, hsp-1, F26D10.23, chil-14, 21ur-14524, arrd-21, hpo-36, dnj-19, nhr-47, C24G6.10, C24G6.12, W06H8.12,
W06H8.13, W06H8.14, W06H8.17, F25E5.1, plrg-1, ccch-1, F38B7.15, F38B7.16, T16G1.18, tag-65, ccz-1, unc-112, cng-1, F14H8.8, aipl-1, F36D3.1, sor-3, C04E7.t1, C04E7.7, F13C5.2, F52H2.13, dpy-23, R160.8, dnj-14, glit-1,
DL2.1, DL2.2, puf-9, W06B11.7, W06B11.9, klp-13, T13C5.6, C14F11.14, F58A3.6, atf-6, pab-2, sym-4, eor-2, sucl-1, C02C6.13, ergi-3, F09C8.4, F59C12.t3, F59C12.11, T01C8.9, R106.8, bre-4, Y73E7A.1, Y71G12B.35, pghm-1,
pcyt-2.1, Y37E3.20, Y37E3.29, unc-108, sls-2.4, R12E2.18, ari-1.1, K06A5.10, C26C6.13, wdr-23, mir-8209, ZK265.11, syp-3, rad-54.L, snx-3, mef-2, mir-2, dpsm-1, T04D3.t4, ints-4, F22E5.13, pinn-1, agt-2, C32D5.11, K10B2.4,
gldi-2, egl-27, C08B11.11, C08B11.13, C07E3.15, F13D12.10, F43G6.8, Y17G7B.18, btb-14, F45H10.5, K04B12.2, K04B12.8, K10H10.11, K10H10.14, rpl-37.1, R13G10.5, C36E8.10, asd-1, C28A5.7, C28A5.9, linc-2, srpr-2.1, ogt-1, R13A5.7, C06G4.t1,
R107.5, T07A5.8, M03C11.1, hat-1, atx-2, ran-1, dkc-1, K01G5.11, K01G5.12, pifk-1A, glel-1, 21ur-12468, lem-4, Y67D8C.16, B0212.t1, B0212.7, slc-46A, 21ur-13885, 21ur-97, 21ur-3140, 21ur-4913, 21ur-14516, C11D2.4, C17H12.32, C17H12.35,
C17H12.36, cdgs-1, Y42H9AR.4, egl-21, C02F4.10, rps-5, enpl-1, imp-2, ZK829.13, gex-3, 21ur-10153, 21ur-1342, 21ur-3331, 21ur-11253, 21ur-13348, 21ur-10423, ccar-1, 21ur-3019, 21ur-11713, 21ur-5333, 21ur-4285, 21ur-7665, Y57G11B.t1, 21ur-5344, 21ur-4094,
21ur-3468, 21ur-8862, 21ur-8564, 21ur-8450, 21ur-6544, 21ur-1763, 21ur-7637, 21ur-6731, 21ur-73, 21ur-1009, 21ur-13340, 21ur-15018, Y73F8A.1172, Y73F8A.1175, 21ur-12537, 21ur-5661, set-26, tsr-2, arid-1, ZK6.8, nhr-58, F48G7.4, C39F7.5, C39F7.7, unc-60,
F53E2.2, hsp-16.2, hsp-16.41, H10D18.1, C10G8.t1, C10G8.9, F26F12.3, crt-1, Y38A10A.8, Y38A10A.10, mrck-1, F31F7.5, F31F7.6, F31F7.8, unc-23, rgef-1, nol-56, K07C5.11, erfa-3, gpa-1, T19C4.11, T19C4.16, R13H4.11, R31.7, gcy-33,
F57F5.t1, F57F5.7, F28C1.14, ZC443.8, F56A12.8, nhr-50, Y44A6C.4, unc-80, hrg-11.4, R04A9.t1, rncs-1, T14F9.t1, T14F9.13, hrg-1, mans-3, hsp-3, K02A6.3, R04E5.9, F52D10.7, F52D10.9, F52D10.11, F52D10.12, C02B4.t2, C02B4.8, K02A4.t1,
K02A4.t2, K02A4.4, K02A4.9, K02B9.6, K02B9.9, syg-2, T04C10.7, T10B10.11, T10B10.12, F46F2.9, Y15E3A.8, Y15E3A.13, F47C8.3, ZK678.t1, ZK678.11, ndrr-2, K08B5.8, T21F2.3, fbp-1, cogc-3, Y71F9AM.7, riok-1, jmjc-1, gclm-1, akir-1,
F48C1.13, F55A12.16, T19B4.8, T19B4.9, C06A5.3, rps-17, snt-4, dad-1, tre-1, F57B10.17, ZK265.10, F39H2.3, F55H12.7, linc-84, cox-5B, row-1, phm-2, dnj-29, ndua-2, F47F6.13, F47F6.15, Y59C2A.3, F54A3.10, T11F1.10, clec-126,
W09G10.t2, W09G10.t3, R05F9.14, sls-2.2, C17C3.23, B0034.8, B0034.16, phb-2, gyf-1, tbc-6, F22D3.7, ufd-2, K02C4.2, K02C4.8, mnk-1, F33A8.11, Y38E10A.t1, Y38E10A.31, hphd-1, lec-1, Y48C3A.20, Y48C3A.25, E01G4.3, mir-4929, cup-14,
ndub-8, citk-1, attf-3, mir-229, cox-6B, Y71H2AM.20, linc-143, ifet-1, rps-3A, F56F3.10, F56F3.11, srpr-2.2, R144.16, R02F2.1, C18F10.7, hmg-1.2, upp-1, fahd-1, ZK688.5, sor-1, rpn-3, hsp-110, C30C11.14, mir-90, K01F9.7,
pde-2, baf-1, T20G5.16, cts-1, epg-6, bed-2, zip-1, gldi-8, F14F7.t1, F14F7.6, npp-18, F29C4.t1, F29C4.12, T07A9.12, rbm-39, atg-3, C09E9.1, hxk-3, Y41D4A.4, Y41D4A.6, cmk-1, W08E12.7, zip-11, F36A4.5, M01H9.3,
cyc-2.1, 21ur-14129, 21ur-8200, 21ur-6602, fkh-7, 21ur-3187, 21ur-8481, 21ur-7980, 21ur-12695, 21ur-13140, try-3, C43G2.t1, C43G2.30, rps-4, C06A6.14, isp-1, islo-1, F42G8.16, H09I01.2, H09I01.4, tag-77, 21ur-15257, F22B3.16, F22B3.17, F38H4.15,
ZK897.3, ZK897.9, Y45F10B.17, smy-8, 21ur-3338, 21ur-2046, 21ur-11676, 21ur-1127, 21ur-11147, 21ur-1982, 21ur-1984, Y57G11C.1135, melo-1, 21ur-2599, 21ur-14718, 21ur-10250, 21ur-9510, 21ur-6681, 21ur-13572, Y57G11C.1131, 21ur-7379, 21ur-4901, 21ur-10970, Y105C5A.15, 21ur-9052,
21ur-8056, 21ur-11545, 21ur-610, 21ur-5397, 21ur-6622, 21ur-7713, nhr-212, ckb-4, arrd-20, T10H9.10, F45F2.10, his-5, his-6, lsy-12, T06E8.2, cash-1, cnb-1, F55C10.8, K03B8.t1, 21ur-12485, K03B8.18, F55A11.6, F55A11.11, F55A11.10, F55A11.13,
C34B4.2, B0365.10, atfs-1, mir-241, fib-1, mut-15, Y59A8B.24, dcs-1, rpl-8, calf-1, B0250.15, ife-2, vps-45, 21ur-15445, 21ur-14662, rpl-11.2, AH9.7, linc-78, C09B7.2, Y34B4A.7, sym-3, mdl-1, R03E9.7, R03E9.10, 21ur-14279,
C14F5.10, C14F5.11, F22F1.t6, sdha-1, D2021.5, D2021.6, F53A9.11, C28G1.2, sec-15, C28G1.t1, C28G1.8, C28G1.9, F15G9.t1, F15G9.t2, F15G9.8, F15G9.9, bet-2, snrp-40.1, F55G7.t2, F55G7.6, F57G12.6, F57G12.12, K08H2.t1, C29F7.t2, pix-1,
K11E4.t5, K11E4.t6, K11E4.9, K11E4.10, alg-1, F16B12.6, F23D12.t1, F23D12.t2, F42D1.7, F42D1.13, mbk-1, C18B12.13, C02D4.11, Y15E3A.7, F39D8.3, F59D12.3, serp-1.1, acl-1, taf-3, T20F7.1, mdt-1.2, nhr-1, atm-1, F56C11.3, wwp-1,
Y65B4BR.10, Y34D9A.8, F37F2.2, F37F2.4, etfb-1, F32B5.6, W10C8.8, W10C8.12, edc-4, cah-6, met-1, M04F3.5, F48C1.15, zipt-11, 21ur-13310, unc-94, ipgm-1, VF15C11L.1, VF15C11L.2, unc-14, T28F4.4, T22C1.11, T22C1.17, T28B8.1, T28B8.11,
DY3.11, DY3.12, rsbp-1, F16A11.13, ncs-2, ubc-25, ZK39.10, F58D5.t1, rrf-2, bath-40, K05C4.2, F21F12.2, gmeb-1, T07D3.6, pqn-42, Y25C1A.8, bcmo-2, citk-2, lin-4, F59G1.12, F22D3.8, flcn-1, mir-8192, ZK1127.5, tcer-1,
msra-1, ZK1290.5, ZK1290.22, mak-1, dnj-20, mtcu-2, K07C10.t1, K07C10.5, C47G2.4, C47G2.6, nduf-11, mfsc-1, W03C9.9, Y38E10A.22, F54F11.6, rpoa-1, mir-5595, vnut-1, pole-4, nsun-5, metl-2, 21ur-12457, gst-27, Y53F4B.48, Y53F4B.58,
snt-2, ccdc-47, F37A8.7, srpr-1.2, acy-1, F17C8.10, fbxl-2, atp-2, C34E10.10, C34E10.12, F47D12.9, sls-2.16, B0280.22, ZK112.4, lin-36, F44B9.11, rpl-21, C14B9.10, ZK1236.8, pdhk-2, sma-2, mtss-1, F44E2.9, R08D7.8, dos-1,
ZK507.t1, vha-1, panl-3, rgs-1, C05B5.13, dhs-11, orc-1, rsa-2, W09D6.t1, W09D6.t2, W09D6.10, sls-2.14, sls-2.15, Y47D3B.15, Y47D3B.20, Y47D3B.23, sls-2.8, tim-1, Y75B8A.23, Y75B8A.49, Y111B2A.32, Y111B2A.33, kel-3, lit-1, intk-1,
C05G6.t1, C18H7.16, npp-8, Y38F2AR.14, Y69A2AR.t3, Y69A2AR.37, Y69A2AR.38, M57.t1, Y37E11C.3, rpl-7A, set-21, Y24D9A.9, sls-2.17, 21ur-8976, Y4C6B.t1, 21ur-5279, Y4C6B.98, linc-50, 21ur-5253, 21ur-934, 21ur-10155, 21ur-2239, 21ur-11244, 21ur-8766, 21ur-7508,
T19E7.22, T19E7.25, Y73B6BL.282, Y73B6BL.284, 21ur-6496, C43G2.25, C43G2.26, C43G2.27, Y73B6A.14, C05B10.14, C05B10.18, C05B10.20, cfim-2, D1046.t1, D1046.6, D1046.11, F38E11.10, F38E11.24, col-2, ndc-80, 21ur-14295, H21P03.8, rpl-34, ppm-1.H, 21ur-13227,
rpl-18, 21ur-3500, 21ur-6372, F02H6.4, 21ur-15088, 21ur-2744, 21ur-12603, 21ur-7281, 21ur-15080, 21ur-12080, 21ur-13889, 21ur-15698, 21ur-11836, 21ur-13738, 21ur-5858, 21ur-15676, 21ur-4914, 21ur-5224, 21ur-7809, 21ur-6973, 21ur-271, 21ur-15434, Y73F8A.1173, 21ur-794, 21ur-7423,
21ur-8111, 21ur-3443, Y105C5A.1284, Y105C5B.19, 21ur-8660, 21ur-6651, 21ur-3849, 21ur-12761, 21ur-6212, fbxb-72, nhr-256, ZK697.16, F59B1.8, gid-7, rft-2, mlk-1, W06H8.16, ZC404.1, T19F4.5, T19F4.6, T19F4.4, Y97E10AR.6, symk-1, F25G6.9, kvs-3,
F44A2.t1, F44A2.10, drap-1, F40F9.14, F40F9.15, F25D1.10, F25D1.11, T28B11.13, T28B11.24, F17C11.21, F17C11.24, F17C11.4, anr-43, T04C12.14, T03F7.8, T03F7.14, T27F2.5, T27F2.6, dpy-30, lin-25, F47B8.3, Y49A3A.4, F56A12.11, C15H11.17, hsp-16.20,
F08H9.10, F08H9.14, ril-1, C53A5.18, ret-1, K08F9.4, bath-36, Y75B12B.16, pptr-1, Y70C5A.t1, Y70C5A.5, C18D4.8, fbxa-175, fbxa-176, Y17D7C.2, linc-81, F26F2.7, amx-3, F57C12.2, ZC13.1, tts-1, F09E10.10, F09E10.14, vha-15, dhhc-9,
F52H2.t2, F52H2.10, F52H2.t1, F52H2.11, F52H2.14, unc-2, F25H10.3, F25H10.4, F25H10.5, pccb-1, sec-3, C16B8.t2, C16B8.t3, C16B8.8, act-4, C25F6.10, C25F6.12, C25F6.14, C25F6.15, T28B4.t1, T28B4.14, uggt-1, ZK154.8, eef-1A.2, R03G5.8,
F22F1.t4, F22F1.t5, ZK899.t1, ZK899.9, ZK899.10, hst-2, lin-14, T25C12.8, T25C12.9, rsd-3, W03G11.t1, C53C7.t1, C53C7.t2, H06A10.t1, H06A10.3, F33C8.9, epn-1, flwr-1, tbc-1, F20D1.13, F20D1.15, dhhc-1, pkhm-2, B0395.3, F59C12.9,
F22H10.6, aak-2, ptrn-1, Y48G1C.8, W04C9.4, icd-2, Y39G10AR.11, Y39G10AR.32, dot-1.1, Y23H5B.10, Y23H5B.13, sop-3, Y71F9B.13, gst-43, copa-1, K09H9.7, ric-19, pmlr-1, azin-1, F55C7.2, linc-39, vha-16, F55A12.15, F55A12.13, rpl-19,
21ur-12380, xrep-4, T09B4.16, let-607, unc-37, K02F2.5, K02F2.8, kin-14, F21C3.6, 21ur-14201, T22C1.1, T02E1.2, F52B5.9, idha-1, F43G9.16, cids-2, hgo-1, sls-2.6, nduf-7, F14B4.1, rpl-14, tag-353, F25D7.9, F25D7.11, pash-1,
daf-16, H36N01.1, H36N01.4, R13H8.4, F49D11.t1, F49D11.t2, F49D11.12, F49D11.13, eif-2Bbeta, Y47H9C.8, F56H6.16, fkb-8, tba-2, ints-8, Y48G10A.9, dus-2, T07D3.5, str-148, lips-13, Y57G7A.6, wdr-31, sdz-35, ZC239.6, W10G11.t1, W10G11.t2,
K10G6.10, F35D11.4, pgm-1, F33G12.t1, pkc-3, F09E5.22, zyg-1, sam-4, F59E12.14, F59E12.17, fzo-1, tex-2, F18C5.14, hsp-4, aka-1, ubc-6, F35D2.16, B0228.7, T09A5.18, lin-5, cpf-1, rpl-26, F28C6.11, szy-20, tag-124,
E02H1.1, aakg-5, daf-19, nuo-1, rpl-36A, C09H10.11, C09H10.13, C47G2.3, alh-8, W03C9.t1, W03C9.11, Y57A10A.24, lips-15, sup-6, F58G1.11, F58G1.12, F42G4.10, hpr-17, F32A11.1, Y54G9A.8, Y54G9A.14, W07G1.23, agl-1, pfs-2, kbp-3,
Y54E2A.4, btb-1, Y55B1AR.2, W02B3.3, F23H11.5, bra-2, T12B5.15, Y82E9BR.3, Y82E9BR.27, Y82E9BR.30, Y71H2B.8, pdi-1, lec-4, T24A11.5, tir-1, dcn-1, C45G9.2, C45G9.11, F48E8.8, ucr-1, ddx-15, alh-9, cct-6, F01F1.3, F01F1.11,
ubq-1, F25B5.3, nfm-1, F42A10.t2, F42A10.11, T26A5.10, C09E7.4, yju-2, ZK783.t1, K12H4.t1, K12H4.10, K06H7.2, C50C3.15, unc-116, B0303.4, gpr-2, rgr-1, R10E11.10, ZK1128.10, unc-69, ostf-4, W09D10.5, rib-2, tbb-1, athp-1,
mrt-2, ccf-1, trap-4, Y56A3A.7, ubq-2, frg-1, Y39E4B.10, gly-5, T12D8.11, rps-24, Y55F3AR.2, cct-8, Y55F3AR.4, Y41D4B.29, Y41D4B.31, Y69A2AR.36, Y69A2AR.44, Y54G2A.57, Y54G2A.68, Y54G2A.69, rpl-18A, Y17G9B.5, srw-95, 21ur-9336, pygo-1,
C02B10.72, 21ur-7559, 21ur-15423, 21ur-10524, 21ur-1357, T19E7.26, T19E7.27, 21ur-10289, 21ur-206, 21ur-6898, B0350.67, B0350.80, B0350.84, 21ur-6515, fan-1, T05A12.3, T05A12.4, rpn-1, ribo-1, T22D1.19, tin-9.1, D2024.14, npp-27, C26B2.7, praf-3,
nap-1, sls-2.10, 21ur-3, 21ur-9013, C46C2.12, coa-4, T20D3.14, F38E11.9, 21ur-8796, nhr-97, mir-5551, mtr-4, mir-4934, mccc-1, prp-18, 21ur-13999, C24F3.2, C24F3.7, rad-51, mir-53, C10C6.8, C10C6.11, sec-24.1, F12F6.13, F12F6.14,
ZK792.10, lex-1, hsb-1, let-99, K08E7.t1, K08E7.11, K08E7.12, K08E7.13, txt-19, prcc-1, C39E9.12, dli-1, exos-4.1, tin-9.2, tlp-1, 21ur-14590, 21ur-3629, 21ur-1379, B0513.t1, 21ur-11336, 21ur-6702, 21ur-14362, Y37A1B.333, 21ur-5406, 21ur-6161,
21ur-6300, 21ur-8701, 21ur-8263, 21ur-121, 21ur-10020, 21ur-2819, 21ur-4553, 21ur-4138, 21ur-592, 21ur-9514, 21ur-8995, 21ur-11187, 21ur-15269, 21ur-3406, 21ur-3878, 21ur-15376, 21ur-12181, 21ur-11167, 21ur-13132, F55B11.4, 21ur-11493, 21ur-2005, 21ur-2717, 21ur-15526, 21ur-7025,
21ur-9204, 21ur-11317, 21ur-11479, 21ur-12295, 21ur-9683, 21ur-2786, 21ur-3741, 21ur-3359, 21ur-6081, 21ur-11572, 21ur-3227, 21ur-2317, 21ur-9782, sec-61.A, Y57G11C.22, 21ur-847, 21ur-12495, 21ur-13046, 21ur-15504, 21ur-6987, Y57G11C.1146, fcd-2, Y41E3.19, 21ur-340, Y40H7A.4,
21ur-58, 21ur-4782, 21ur-12854, 21ur-15012, 21ur-8970, Y73F8A.5, 21ur-1254, 21ur-13484, 21ur-14477, 21ur-12294, 21ur-13683, 21ur-6939, 21ur-5770, 21ur-956, 21ur-4022, 21ur-6229, Y105C5A.1, 21ur-5353, 21ur-7705, 21ur-8936, 21ur-2237, 21ur-10205, 21ur-6721, 21ur-11966, 21ur-13489,
21ur-9048, 21ur-6577, Y105C5A.1275, 21ur-2080, 21ur-4179, Y105C5A.t1, 21ur-753, 21ur-1489, 21ur-2152, 21ur-6292, Y105C5A.1276, 21ur-4737, gln-3, 21ur-1225, 21ur-3464, 21ur-10432, 21ur-3838, 21ur-13550, 21ur-8609, mel-46, lsy-13, 21ur-14810, 21ur-12913, 21ur-10332, 21ur-12532,
dlat-2, C30H6.9, rif-1.1, srx-7, icl-1, C05E4.16, trm-2A, ztf-28, nhr-228, srh-86, srw-129, cyp-33C9, str-68, arrd-18, mtm-9, nhr-114, vps-37, W06H8.15, spe-39, spn-4, F25E5.9, C37C3.9, anr-36, C37C3.16, C37C3.18,
dnj-22, natc-1, F07C3.11, ucp-4, C27H6.5, K08H10.13, lea-1, K08H10.15, K08H10.16, pak-2, T19C4.12, T19C4.17, nhr-154, ZK863.11, ccch-3, F15B9.t1, F15B9.14, scyl-1, trm-1, ints-2, F56A12.5, F56A12.6, gnrr-2, C15H11.12, C15H11.16,
hsp-16.21, rfc-1, T23F1.t1, T23F1.t2, T23F1.8, T23F1.9, C06B8.t1, F28F8.t3, F28F8.12, T06C12.16, F13A7.14, srw-35, Y32B12B.2, rrn-4.11, Y6G8.2, ints-5, Y39B6A.t9, Y39B6A.70, Y39B6A.5, Y43F8C.22, acs-12, R04A9.3, mir-800, egl-17, F38G1.t2,
ceh-39, T26C11.10, T26C11.t1, nhr-40, immt-1, T14G11.6, T14G11.1, C14A11.9, K10B3.5, 21ur-15024, F35A5.8, vha-12, F15A8.t1, F15A8.t2, F15A8.17, F15A8.19, aps-2, ncr-1, pdi-2, C07A12.19, M03F4.13, C42D8.t1, C42D8.14, set-20, unc-18,
21ur-13424, F12D9.t2, C25A11.2, tmbi-4, myrf-2, T05A10.8, nas-10, K09C8.t1, K09C8.11, C03A3.t1, C03A3.8, selt-1.1, T14G8.5, F17H10.1, mir-56, mir-54, F09A5.11, nhr-32, sir-2.2, cdk-4, F18H3.1, bra-1, K11E4.7, C33G3.t2, C33G3.12,
irk-3, M163.14, M163.16, tatn-1, mrp-5, F45B8.9, F20D1.3, C18B12.4, C18B12.9, C18B12.14, piki-1, R11.t1, 21ur-15487, imb-3, taf-4, Y65B4A.9, aps-3, rpl-17, Y48G8AL.17, Y48G8AL.18, C53H9.4, spe-48, spgt-1, Y39G10AR.24, Y39G10AR.26,
K07A3.4, K07A3.5, F32B5.7, F32B5.13, lpd-6, dscc-1, Y54E10A.11, nol-58, zip-4, crn-1, lin-59, lmd-2, Y119C1A.1, M04F3.4, mat-1, prp-31, pfkb-1.1, erp-44.1, npp-7, unc-40, 21ur-13804, ZK484.6, F56F4.t2, F56F4.11, anr-5,
T09B4.t2, T09B4.19, T09B4.3, T09B4.13, T08B2.t1, T08B2.13, T08B2.14, C37A2.t1, T10B11.6, mstr-1, F21C3.t1, F21C3.7, 21ur-12937, T28F4.8, kin-10, F16A11.7, F16A11.9, lin-53, nra-2, ocrl-1, mom-4, lsl-1, sys-1, F10G8.10, pab-1,
rpl-30, ska-1, Y106G6H.16, rplp-0, B0511.12, rsr-1, sri-5, wbp-4, F56G4.6, prel-3, timm-23, spe-9, C17D12.t2, W04G5.13, W04G5.7, R06C1.6, R05D7.6, R05D7.8, pri-2, W02D9.2, uba-2, T04D3.t3, T04D3.10, Y40B1A.5, C01A2.1,
W05H12.4, rps-6, usp-3, Y71A12B.30, Y71A12B.31, exoc-8, Y105E8B.7, gid-1, K05C4.7, rps-26, tmem-107, F39B2.14, uev-1, rrn-2.1, rrn-3.1, sftb-6, luc-7L3, mrpl-28, scc-2, C24H12.4, dnsn-1, fbxc-33, nol-6, usp-39, nhr-119,
nhr-88, lido-7, clec-2, T10D4.6, 21ur-14766, C16C8.24, tsn-1, F10G7.9, gst-9, ZK622.4, ZK622.t1, ZK622.8, F09E5.9, ehs-1, F13H8.2, F31E8.13, F31E8.17, F31E8.20, C04A2.9, cyn-10, C52E12.t1, C52E12.t2, C52E12.t3, C52E12.8, fust-1
